microRNA set: NONMMUG034299
Species: Mus musculus
Database: miEAA, NPInter mature

microRNAs (11):
mmu-miR-328-3p mmu-miR-184-3p mmu-miR-423-3p mmu-miR-542-3p mmu-miR-6395 mmu-miR-1251-5p mmu-miR-708-5p mmu-miR-28a-5p mmu-miR-431-5p mmu-miR-1197-3p mmu-miR-335-5p
